Bernard-Soulier syndrome
Xenopus tropicalis, Alliance of Genome Resources disease annotations

A blood coagulation disease characterized by autosomal recessive inheritance of mucosal bleeding, purpuric skin bleeding, epistaxis, and menorrhagia with prolonged bleeding times, enlarged platelets and absence of platelet aggregation in response to von Willebrand factor that has material basis in mutation in the GP1BA gene, the GP1BB gene, or the GP9 gene which are subunits of the platelet membrane von Willebrand factor receptor complex, glycoprotein Ib. The forms of BSS caused by homozygous or compound heterozygous mutation in these genes are here referred to as types A1, B, and C, respectively.

Identifier: DOID:2217
Synonyms: BDPLT1; Bernard-Soulier thrombopathy; BSS; deficiency of platelet glycoprotein 1b; deficiency of platelet glycoprotein Ib; Giant Platelet Syndrome
Parent terms: is a autosomal recessive disease; is a blood platelet disease; is a syndrome; is a Inherited Blood Coagulation Disease
Evidence codes: IEA electronic annotation

Associated genes (4):
- vwf (von Willebrand factor): implicated via orthology, IEA based on VWF (Hsa)
- gp1bb (glycoprotein Ib platelet subunit beta): implicated via orthology, IEA based on GP1BB (Hsa); IEA based on GP1BB (Hsa), Gp1bb (Mmu)
- LOC116410486 (platelet glycoprotein IX-like): implicated via orthology, IEA based on gp9 (Dre)
- LOC116410485 (platelet glycoprotein IX-like): implicated via orthology, IEA based on GP9 (Hsa), gp9 (Dre); IEA based on GP9 (Hsa)
